Organism: Xenopus tropicalis
Source: Alliance of Genome Resources disease annotations
Evidence codes: IEA electronic annotation

Associated genes (1):
- trpc6 (transient receptor potential cation channel, subfamily C, member 6): implicated via orthology, IEA based on TRPC6 (Hsa), Trpc6 (Mmu)

Disease: focal segmental glomerulosclerosis 2
A focal segmental glomerulosclerosis that has material basis in a mutation of the TRPC6 gene on chromosome 11q22.1.
Identifier: DOID:0111129
Synonyms: FSGS2; TRPC6-RELATED CONDITION; TRPC6-RELATED DISORDERS
Parent terms: is a autosomal dominant disease; is a focal segmental glomerulosclerosis
